Organism: Homo sapiens
Source: miEAA, NPInter mature

microRNAs (6):
hsa-miR-22-3p, hsa-miR-766-3p, hsa-miR-4458, hsa-miR-4500, hsa-miR-217-5p, hsa-miR-3129-5p

microRNA set: KAT5
